intracellular iron ion homeostasis
Rattus norvegicus, Gene Ontology annotations

A homeostatic process involved in the maintenance of a steady state level of iron ions within a cell.

Identifier: GO:0006879
Synonyms: cellular iron ion homeostasis
Parent terms: is a intracellular monoatomic cation homeostasis; is a inorganic ion homeostasis
Child terms with annotated genes: cellular response to iron ion starvation (2); iron import into cell (9)
Aspect: biological process
Evidence codes: IBA biological aspect of ancestor; IDA direct assay; IEA electronic annotation; IMP mutant phenotype; ISO sequence orthology; ISS sequence or structural similarity; NAS non-traceable author statement; TAS traceable author statement

Genes annotated directly (25):
- Abcb7 (ATP binding cassette subfamily B member 7): acts upstream of or within, ISO | involved in, IDA PMID:31511561; ISS; IBA; IEA; 1 more
- Aco1 (aconitase 1): acts upstream of or within, ISO | involved in, IDA PMID:15086359; IBA; IEA
- Atp6ap1 (ATPase H+ transporting accessory protein 1): involved in, ISS; ISO
- Bmp6 (bone morphogenetic protein 6): acts upstream of or within, ISO | involved in, IEA; ISO
- Bola2 (bolA family member 2): involved in, IEA; IBA; ISO
- Bola2l2 (bolA family member 2 like 2): involved in, IEA; IBA; ISO
- Cisd1 (CDGSH iron sulfur domain 1): involved in, IBA
- Cp (ceruloplasmin): involved in, TAS PMID:12099680; ISS; ISO
- Cyb561a3 (cytochrome b561 family, member A3): involved in, ISS; IBA; ISO
- Erfe (erythroferrone): involved in, ISS; IEA; ISO
- Frrs1 (ferric-chelate reductase 1): involved in, IBA; ISO
- Ftl1 (ferritin light chain 1): involved in, TAS PMID:3584116; IEA
- Fxn (frataxin): acts upstream of or within, ISO | involved in, NAS PMID:15247478; IEA; ISO
- Hamp (hepcidin antimicrobial peptide): involved in, IDA PMID:14592944; IEA; IBA; ISO
- Hfe (homeostatic iron regulator): involved in, TAS PMID:12927914; ISO
- Ireb2 (iron responsive element binding protein 2): acts upstream of or within, ISO | involved in, IMP PMID:32112499; ISS; IBA; ISO
- LOC100360087 (ferritin light chain 1-like): involved in, TAS PMID:3584116; IEA
- Mecr (mitochondrial trans-2-enoyl-CoA reductase): acts upstream of, ISS; ISO
- Myc (MYC proto-oncogene, bHLH transcription factor): involved in, ISS; ISO
- Ncoa4 (nuclear receptor coactivator 4): acts upstream of or within, ISO | involved in, IEA
- Slc11a1 (solute carrier family 11 member 1): acts upstream of or within, ISO | involved in, IBA; ISO
- Slc11a2 (solute carrier family 11 member 2): involved in, IBA
- Sod1 (superoxide dismutase 1): acts upstream of or within, ISO | involved in, ISS
- Tf (transferrin): involved in, TAS PMID:12608731; IEA; ISO
- Vma12 (vacuolar ATPase assembly factor VMA12): involved in, ISS; IEA; ISO

Genes annotated directly: involved in, IEA (20):
- LOC120102993 (ferritin light chain 1-like)
- RGD1560203 (similar to ferritin heavy polypeptide-like 17)
- LOC100362384 (ferritin light chain 1-like)
- Fthl17a (ferritin, heavy polypeptide-like 17, member A)
- Ftl1l5 (ferritin light chain 1 like 5)
- Fth1l1 (ferritin heavy chain 1 like 1)
- Fth1 (ferritin heavy chain 1)
- LOC108352322 (ferritin heavy chain-like)
- Gdf2 (growth differentiation factor 2)
- Ftl1l2 (ferritin light chain 1 like 2)
- Ftl1l1 (ferritin light chain 1 like 1)
- Hpx (hemopexin)
- Fthl17cl1 (ferritin, heavy polypeptide-like 17, member C like 1)
- Ftl1l7 (ferritin light chain 1 like 7)
- LOC120099305 (ferritin heavy chain-like)
- Fthl17fl (ferritin, heavy polypeptide-like 17, member F like)
- Ftdc2 (ferritin domain containing 2)
- 4933416E14Rikl (RIKEN cDNA 4933416E14 gene like)
- ENSRNOG00000065765
- Fthl17b (ferritin, heavy polypeptide-like 17, member B)

Genes annotated directly: involved in, ISO (16):
- Acvr2b (activin A receptor type 2B)
- Atp6v0a2 (ATPase H+ transporting V0 subunit a2)
- Atp6v0d1 (ATPase H+ transporting V0 subunit D1)
- Atp6v1a (ATPase H+ transporting V1 subunit A)
- B2m (beta-2 microglobulin)
- Bmp2 (bone morphogenetic protein 2)
- Cyb561 (cytochrome b-561)
- Egln1 (egl-9 family hypoxia-inducible factor 1)
- Hjv (hemojuvelin BMP co-receptor)
- Hmox1 (heme oxygenase 1)
- Picalm (phosphatidylinositol binding clathrin assembly protein)
- Smad1 (SMAD family member 1)
- Smad9 (SMAD family member 9)
- Tfr2 (transferrin receptor 2)
- Tmprss6 (transmembrane serine protease 6)
- Vma22 (vacuolar ATPase assembly factor VMA22)

Genes annotated directly: involved in, IBA; IEA; ISO (4):
- Cybrd1 (cytochrome b reductase 1)
- Glrx3 (glutaredoxin 3)
- Iscu (iron-sulfur cluster assembly enzyme)
- Scara5 (scavenger receptor class A, member 5)

Genes annotated directly: acts upstream of or within, ISO (8):
Ttc7a, Alas2, Hif1a, Mon1a, Neo1, Sco1, Slco2b1, Tfrc

Genes annotated directly: involved in, IEA; ISO (10):
Atp13a2, Atp6v1g1, Fbxl5, Ftmt, Hephl1, Ndfip1, Nubp1, Slc40a1, Smad4, Smad5

Shown not to apply (1):
- Meltf (melanotransferrin): acts upstream of or within, ISO

Further genes annotated to more specific terms (5):
- Slc39a14 (solute carrier family 39 member 14)
- Slc39a8 (solute carrier family 39 member 8)
- Steap2 (STEAP2 metalloreductase)
- Steap3 (STEAP3 metalloreductase)
- Steap4 (STEAP4 metalloreductase)
